# glycerol-3-phosphate metabolic process

Organism: Macaca mulatta
Source: Gene Ontology annotations
Aspect: biological process
Evidence codes: IBA biological aspect of ancestor; IEA electronic annotation

The chemical reactions and pathways involving glycerol-3-phosphate, a phosphoric monoester of glycerol.

Genes annotated directly (2):
- GPD1 (glycerol-3-phosphate dehydrogenase 1): involved in, IBA; IEA
- GPD2 (glycerol-3-phosphate dehydrogenase 2): involved in, IBA; IEA

Genes annotated directly: involved in, IEA (5):
GPD1L, GPAT3, GK, GK2, LOC705001

Further genes annotated to more specific terms (3):
GK5, PCK2, SLC25A35

Identifier: GO:0006072
Synonyms: glycerol-3-phosphate metabolism
Parent terms: is a alditol phosphate metabolic process
Child terms with annotated genes: glycerol-3-phosphate biosynthetic process (6); glycerol-3-phosphate catabolic process (2)
